Organism: Dictyostelium discoideum
Source: Gene Ontology annotations
Aspect: cellular component
Evidence codes: IBA biological aspect of ancestor; IDA direct assay

Genes annotated directly (5):
- DDB_G0283001 (hypothetical protein): is active in, IBA
- dia2 (hypothetical protein): located in, IDA (part of DDANAT:0000405) PMID:17825085
- ndkC-1 (NDP kinase): located in, IDA PMID:11990506
- ndkC-2 (NDP kinase): located in, IDA PMID:11990506
- sec1 (Sec1-like family protein): is active in, IBA

Further genes annotated to more specific terms (8):
ponC3, DDB_G0276897, ponC2, DDB_G0292096, p17, ponC5, ponC4, ponC1

GO term: secretory granule
A small subcellular vesicle, surrounded by a membrane, that is formed from the Golgi apparatus and contains a highly concentrated protein destined for secretion. Secretory granules move towards the periphery of the cell and upon stimulation, their membranes fuse with the cell membrane, and their protein load is exteriorized. Processing of the contained protein may take place in secretory granules.
Identifier: GO:0030141
Parent terms: is a secretory vesicle; part of endomembrane system
Child terms with annotated genes: lamellar body (8)
